# cholesterol import

Organism: Bos taurus
Source: Gene Ontology annotations
Aspect: biological process
Evidence codes: IBA biological aspect of ancestor; IEA electronic annotation; ISS sequence or structural similarity

The directed movement of cholesterol into a cell or organelle.

Genes annotated directly (5):
- STARD5 (StAR related lipid transfer domain containing 5): involved in, IBA; IEA
- LDLR (low density lipoprotein receptor): involved in, IEA
- CD36 (CD36 molecule (CD36 blood group)): involved in, ISS
- SCARB1 (scavenger receptor class B member 1): involved in, IBA; IEA
- APOA1 (apolipoprotein A1): involved in, IEA

Identifier: GO:0070508
Synonyms: cholesterol uptake
Parent terms: is a cholesterol transport
